Organism: Homo sapiens
Source: Probes & Drugs

Targets (4):
- AVPR1A (arginine vasopressin receptor 1A): biochemical pActivity 5.9
- AVPR1B (arginine vasopressin receptor 1B): cellular pActivity 10.4
- AVPR2 (arginine vasopressin receptor 2): biochemical pActivity 8.51
- OXTR (oxytocin receptor): cellular pActivity 6.32

Compound: D[Leu4]AVP
